cochlea development
Gallus gallus, Gene Ontology annotations

The progression of the cochlea over time from its formation to the mature structure. The cochlea is the snail-shaped portion of the inner ear that is responsible for the detection of sound.

Identifier: GO:0090102
Parent terms: is a animal gross anatomical part developmental process; part of inner ear development
Child terms with annotated genes: cochlea morphogenesis (7)
Aspect: biological process
Evidence codes: IEA electronic annotation

Genes annotated directly: involved in, IEA (9):
GABRB3, MCM2, HOXA1, PAFAH1B1, EPHA4, GABRA5, SOBP, ADAM10, KCNQ1

Further genes annotated to more specific terms (6):
IGF1, MYO3B, NECTIN1, NECTIN3, POU3F4, TBX2
